Pathway: Regulation of RUNX1 Expression and Activity
Species: Rattus norvegicus
Database: Reactome, Enrichment Map gene sets
Identifier: R-RNO-8934593.1
Note: members projected from human orthologs

Genes (8):
- Cbfb (core-binding factor subunit beta)
- Ccnd3 (cyclin D3)
- Runx1 (RUNX family transcription factor 1)
- Ptpn11 (protein tyrosine phosphatase, non-receptor type 11)
- Cdk6 (cyclin-dependent kinase 6)
- Pml (PML nuclear body scaffold)
- Ccnd2 (cyclin D2)
- Ccnd1 (cyclin D1)
